Disease: focal dermal hypoplasia
Species: Homo sapiens
Database: GenCC gene-disease validity submissions
Identifier: MONDO:0010592

Genes (1):
- PORCN (porcupine O-acyltransferase): definitive (x-linked, Ambry Genetics); definitive (x-linked, ClinGen) PMID:19277062 PMID:19292719; strong (x-linked, Labcorp Genetics (formerly Invitae)) PMID:17546030 PMID:17546031; supportive (x-linked, Orphanet) PMID:19586929; 2 more
